Organism: Bos taurus
Source: Gene Ontology annotations
Aspect: cellular component
Evidence codes: IDA direct assay; IEA electronic annotation; ISS sequence or structural similarity; TAS traceable author statement

Genes annotated directly (3):
- ATP8A2 (ATPase, aminophospholipid transporter, class I, type 8A, member 2): located in, IDA PMID:19778899
- LOC518612 (protocadherin beta-8): located in, IEA
- RHO (rhodopsin): located in, TAS; ISS; IEA

Genes annotated directly: located in, TAS (11):
- RGS9 (regulator of G protein signaling 9)
- GNGT1 (G protein subunit gamma transducin 1)
- RGS9BP (regulator of G protein signaling 9 binding protein)
- GNAT1 (G protein subunit alpha transducin 1)
- GRK1 (G protein-coupled receptor kinase 1)
- PDE6B (phosphodiesterase 6B)
- PDE6G (phosphodiesterase 6G)
- PRKCA (protein kinase C alpha)
- ABCA4 (ATP binding cassette subfamily A member 4)
- GNB1 (G protein subunit beta 1)
- PDE6A (phosphodiesterase 6A)

Further genes annotated to more specific terms (3):
- PDE6C (phosphodiesterase 6C)
- PDE6H (phosphodiesterase 6H)
- GNAT2 (G protein subunit alpha transducin 2)

GO term: photoreceptor disc membrane
Stack of disc membranes located inside a photoreceptor outer segment, and containing densely packed molecules of photoreceptor proteins that traverse the lipid bilayer. Disc membranes arise as evaginations of the ciliary membrane during the development of the outer segment and may or may not remain contiguous with the ciliary membrane.
Identifier: GO:0097381
Parent terms: is a organelle membrane; part of photoreceptor outer segment
Child terms with annotated genes: cone photoreceptor disc membrane (3); rod photoreceptor disc membrane (3)
